Gene list: ADIPOSE TISSUE
Species: Homo sapiens
Database: Enrichr library TISSUES Experimental 2025
Set type: genes or proteins expressed in a tissue or cell type
Resource: https://tissues.jensenlab.org/Search

Genes (2637):
A2M AACS AAMDC AARS1 ABCA1 ABCA8 ABCC9 ABCF1 ABHD14B ABHD2 ABI3BP ABL1 ABLIM1 ABLIM3 ABR ABRACL ACAA2 ACACB ACAD11 ACAD9 ACADVL ACBD3 ACIN1 ACKR1 ACLY
ACO1 ACO2 ACOT2 ACOT8 ACOT9 ACOX1 ACP5 ACSL1 ACSL4 ACSL5 ACSL6 ACSS2 ACTA2 ACTC1 ACTG1 ACTG2 ACTL6A ACTN1 ACTN4 ACTR1A ACTR2 ACTR3 ACVR1C ADAM12 ADAM9
ADAMTS1 ADAMTS5 ADAR ADD1 ADD3 ADGRE3 ADGRF5 ADH1B ADH5 ADIPOQ ADIPOR1 ADIRF ADM ADPRH ADRB2 ADSL ADSS1 AEBP1 AFDN AFF1 AFF4 AGAP4 AGFG1 AGPAT2 AHCTF1
AHCYL1 AHI1 AHNAK AHNAK2 AIDA AIFM2 AK2 AK4 AKAP1 AKAP13 AKAP8 AKAP8L AKIRIN1 AKIRIN2 AKR1C1 AKR1C2 AKR1C3 ALCAM ALDH1A1 ALDH2 ALDH3A2 ALDH6A1 ALDH9A1 ALDOC ALKBH5
AMN AMOTL1 AMOTL2 AMZ2 ANAPC5 ANGPT1 ANGPTL1 ANGPTL2 ANGPTL4 ANKMY2 ANKRD11 ANKRD17 ANKRD36 ANKRD36C ANKRD40 ANO6 ANP32B ANTXR2 ANXA1 ANXA11 ANXA2 ANXA4 ANXA5 ANXA6 ANXA7
AOC3 AOX1 AP1AR AP1B1 AP1G1 AP2B1 AP2M1 AP3B2 AP3D1 APEX1 APH1A APLF APLP2 APMAP APOBEC3C APOBR APOD APOE APOL6 APOO APP AQP7 AQP8 ARCN1 ARF1
ARF3 ARF4 ARF6 ARFGEF2 ARGLU1 ARHGAP17 ARHGAP20 ARHGAP21 ARHGAP29 ARHGAP45 ARHGAP5 ARHGDIA ARHGDIB ARHGEF12 ARHGEF17 ARHGEF2 ARHGEF6 ARID1A ARID4B ARIH2 ARL2 ARL2BP ARL6IP1 ARL6IP4 ARL6IP5
ARMC10 ARPC1A ARPC2 ARPC5 ARPIN-AP3S2 ARPP19 ARRB1 ARRB2 ARRDC3 ASAH1 ASAP1 ASAP2 ASCC1 ASCC2 ASH1L ASH2L ASPH ASS1 ATF4 ATF7IP ATG3 ATG4C ATL3 ATMIN ATN1
ATP13A3 ATP1A2 ATP1A4 ATP1B1 ATP2A1 ATP2A2 ATP2A3 ATP2B4 ATP5F1A ATP5F1B ATP5F1C ATP5F1D ATP5F1E ATP5IF1 ATP5MC2 ATP5MC3 ATP5ME ATP5MG ATP5MK ATP5PB ATP5PD ATP5PF ATP5PO ATP6AP2 ATP6V0A1
ATP6V0C ATP6V0E1 ATP6V1B2 ATP6V1F ATP6V1G2 ATP9A ATPAF1 ATRAID ATRN ATXN2L B2M B4GALNT2 B4GALT2 BAG3 BANF1 BAZ1B BAZ2A BCAP29 BCAP31 BCAS2 BCAT1 BCL6 BCL7B BCLAF1 BCLAF3
BEX3 BGN BHLHE40 BHLHE41 BICRA BIN1 BIRC2 BLCAP BLOC1S1 BLOC1S2 BLTP1 BLTP2 BLVRB BMS1 BNIP3 BNIP3L BOD1 BOD1L1 BOLA3 BPNT2 BPTF BRCC3 BRD2 BRD4 BRD7
BRIX1 BROX BSG BST2 BTG1 BTG2 BTN3A2 BTN3A3 BTNL9 BUD31 BZW1 C1D C1QA C1QB C1QBP C1QC C1QTNF5 C1R C1S C2CD2 C3 C4B CAB39 CACNA2D1 CALB2
CALCOCO1 CALCOCO2 CALD1 CALM1 CALM2 CALM3 CALR CALU CANX CAP1 CAPN2 CAPNS1 CAPRIN1 CAPZA1 CAPZB CARD9 CASC3 CASP4 CASQ1 CAV1 CAV2 CAVIN1 CAVIN3 CBR1 CCAR1
CCDC107 CCDC12 CCDC47 CCDC50 CCDC66 CCDC69 CCDC71 CCDC80 CCDC82 CCDC91 CCN2 CCN4 CCN5 CCND1 CCND2 CCNDBP1 CCNL1 CCR1 CCSER1 CCT3 CCT5 CCT7 CD151 CD163 CD163L1
CD164 CD209 CD248 CD27 CD276 CD28 CD300LG CD320 CD34 CD36 CD44 CD46 CD47 CD53 CD59 CD63 CD68 CD74 CD79A CD81 CD9 CD93 CD99 CD99L2 CDC123
CDC26 CDC37 CDC37L1 CDC42 CDC42BPB CDC73 CDCA3 CDH5 CDK12 CDK16 CDK2AP1 CDK9 CDKN2B CDO1 CDV3 CEACAM5 CEACAM6 CEACAM7 CEBPD CEBPZ CELF1 CENPB CEP104 CEP112 CEP162
CEP63 CERS2 CES1 CETN3 CFAP126 CFAP36 CFAP97 CFL2 CFLAR CGGBP1 CHCHD1 CHCHD3 CHCHD7 CHD1L CHD3 CHD4 CHD8 CHI3L1 CHIT1 CHMP2A CHRDL1 CHTOP CIAO2A CIC CIDEA
CIDEB CIDEC CILP CIRBP CIZ1 CKAP5 CKM CKMT1B CKS1B CKS2 CLCA1 CLDN3 CLDN7 CLDND1 CLEC14A CLEC3B CLIC1 CLIC4 CLINT1 CLIP1 CLMP CLPTM1 CLSTN2 CLTA CLTB
CLTC CLU CMC1 CMC2 CMKLR1 CMSS1 CNBP CNEP1R1 CNN3 CNOT1 CNOT11 CNOT12 CNOT7 CNPY3 CNTLN COL12A1 COL14A1 COL15A1 COL1A1 COL1A2 COL3A1 COL4A1 COL4A2 COL5A2 COL6A1
COL6A2 COL6A3 COMMD3-BMI1 COMP COPA COPB1 COPB2 COPG1 COPS6 COPZ1 COQ10B COQ5 COQ8A COQ9 CORO1C COX14 COX17 COX4I1 COX5A COX6A1 COX6A2 COX6B1 COX7A2 COX7A2L COX7B
COX7C COXFA4 CPM CPNE3 CPNE8 CPSF6 CRABP2 CRCP CREBL2 CREG1 CRIM1 CRTAP CRYAB CRYZL1 CS CSDE1 CSF1 CSF1R CSNK1D CST3 CSTB CTCF CTDNEP1 CTDSP2 CTIF
CTNNA1 CTNNAL1 CTNNB1 CTNND1 CTSA CTSB CTSD CTSH CTSK CTSL CTSS CTSZ CTTN CTTNBP2NL CUTC CWC27 CXCL1 CXCL14 CXXC5 CYB5A CYB5R1 CYB5R3 CYBB CYBRD1 CYFIP1
CYGB CYP21A2 CYP4V2 CZIB DAB2 DAD1 DALRD3 DAND5 DAXX DAZAP2 DBI DBN1 DBNL DCAF5 DCAF7 DCAF8 DCD DCHS1 DCN DCTD DCTN1 DCTN2 DCTN3 DCTN5 DCTN6
DCXR DDAH2 DDB1 DDHD2 DDI2 DDIT4 DDOST DDR2 DDX1 DDX17 DDX23 DDX24 DDX39B DDX3X DDX42 DDX46 DDX47 DDX5 DDX6 DECR2 DEFB1 DEFB132 DEK DENND5A DEPP1
DERL1 DES DGAT2 DGCR6L DHCR24 DHDDS DHFR DHRS3 DHRS4L2 DHRS7 DHX15 DIAPH1 DIAPH2 DICER1 DIPK1A DIXDC1 DLAT DLST DMGDH DMTF1 DNAAF10 DNAJA1 DNAJB1 DNAJB9 DNAJC13
DNAJC2 DNAJC25 DNAJC8 DNAJC9 DNM2 DNTTIP1 DOCK11 DOCK8 DOCK9 DOK7 DPEP1 DPEP2 DPH5 DPT DPY30 DPYSL2 DPYSL3 DRAM2 DRAP1 DRC8 DRC9 DSCAM DST DSTN DTX3L
DUSP6 DUSP9 DYNC1H1 DYNC1LI1 DYNC1LI2 DYNLL1 DYNLL2 DYNLRB1 DYNLT2B DYRK1A EBF1 ECH1 ECHDC3 ECHS1 ECI2 ECM1 ECPAS EDF1 EEA1 EEF1A1 EEF1A2 EEF1B2 EEF1D EEF2 EEIG1
EFCAB11 EFCAB14 EFEMP1 EFR3A EFTUD2 EGFR EHD2 EHHADH EHMT1 EI24 EIF1AX EIF1B EIF2A EIF2AK1 EIF2AK4 EIF2B1 EIF2S3 EIF3A EIF3B EIF3C EIF3D EIF3E EIF3F EIF3G EIF3H
EIF3I EIF3K EIF3L EIF3M EIF4A1 EIF4A2 EIF4B EIF4EBP2 EIF4EBP3 EIF4G1 EIF4G2 EIF4G3 EIF4H EIF5 ELOA ELOVL5 EMB EMC1 EMC2 EMC7 EMP1 EMP3 ENAH ENO1 ENPP2
ENSA ENY2 EOGT EP300 EPAS1 EPB41L1 EPB41L2 EPC2 EPCAM EPHX1 EPRS1 EPS15 EPS8 EPS8L3 ERAP1 ERC2 ERCC5 ERGIC1 ERGIC3 ERLIN1 ERP29 ERRFI1 ESD ESF1 ESYT1
ETFB ETFRF1 ETHE1 ETS1 ETS2 ETV5 EVI2B EWSR1 EXOC1 EXOC3 EXOC4 EXOC6B EXOC7 EXOSC10 EXOSC2 EXOSC3 EZH1 EZR F11R F13A1 F7 F8A1 F8A3 FABP1 FABP4
FABP5 FADD FAH FAHD2B FAIM FAM120A FAM120AOS FAM13A FAM168B FAM32A FAM50A FAM89B FANCL FAT1 FAU FAXDC2 FBL FBLN1 FBLN2 FBLN5 FBN1 FBXL5 FBXO38 FBXO7 FCGR2A
FCGR2B FCGR3B FCGRT FCHSD2 FDFT1 FERMT2 FGF1 FGF17 FGF7 FGFR1 FGL2 FKBP2 FKBP5 FKBP8 FKBP9 FLNA FLNB FLOT1 FLOT2 FMOD FN1 FNBP1 FNDC3B FNTA FOLR2
FOS FOXC2 FOXJ3 FOXO1 FOXP1 FRA10AC1 FRMD4A FRMD4B FRMD8 FSTL1 FTH1 FTL FTO FUBP1 FUCA1 FUS FXYD3 FXYD5 FYN FZD4 G0S2 G3BP1 G3BP2 GABARAP GABARAPL2
GABRA6 GADD45A GADD45B GADD45GIP1 GALNT18 GAMT GANAB GAPDH GAPVD1 GAR1 GARIN1B GARS1 GAS1 GATA4 GATAD2A GATAD2B GBP1 GBX2 GCC2 GCNT3 GCSH GDE1 GDI2 GFM1 GFPT1
GGCT GGNBP2 GHITM GIMAP2 GIMAP4 GIT2 GLG1 GLIPR1 GLIS2 GLRX GLUL GLYR1 GM2A GMFB GMFG GMPS GNAI1 GNAI2 GNAI3 GNAS GNB1 GNG11 GNL2 GNPTG GNS
GOLGA4 GOLGA7 GOLGB1 GOLIM4 GOLM1 GOLPH3 GORASP2 GPAM GPATCH2 GPATCH8 GPBP1L1 GPCPD1 GPD1 GPIHBP1 GPLD1 GPR15 GPR3 GPT2 GPX3 GPX4 GRB2 GRHPR GRINA GRK3 GRN
GRWD1 GSE1 GSN GSPT1 GSTK1 GSTO1 GSTP1 GTF2F1 GTF2F2 GTF2I GTF3A GUCA2A GUCD1 GUSB GXYLT2 GYG2 GYS1 H1-0 H1-2 H1-3 H1-5 H2AC6 H2AZ2 H2BC14 H2BC15
H2BC5 H3-3B HACD2 HADH HADHA HADHB HAUS4 HAVCR2 HBG1 HBP1 HDAC1 HDGF HDGFL2 HDGFL3 HDLBP HEATR1 HEBP1 HEBP2 HECTD1 HECTD3 HEG1 HELZ HERC1 HERPUD1 HGSNAT
HIF1A HIF3A HIGD2A HINT2 HINT3 HIPK1 HIPK2 HIPK3 HLA-A HLA-B HLA-C HLA-DMA HLA-DMB HLA-DPA1 HLA-DRA HLA-DRB1 HLA-DRB3 HLA-E HLA-F HLA-G HMG20B HMGB1 HMGCS1 HMGN1 HMGN2
HMOX2 HNRNPA2B1 HNRNPA3 HNRNPAB HNRNPD HNRNPDL HNRNPF HNRNPH1 HNRNPH2 HNRNPK HNRNPL HNRNPM HNRNPR HNRNPU HNRNPUL1 HNRNPUL2 HOMER3 HOOK2 HOXD11 HP1BP3 HPGDS HPRT1 HSBP1 HSD11B2 HSD17B13
HSP90AA1 HSP90AB1 HSP90B1 HSPA1A HSPA5 HSPA8 HSPB1 HSPB6 HSPB7 HSPD1 HTRA1 HTRA2 HUWE1 HYI HYPK IAH1 IARS1 ICAM3 ID1 ID4 IDH1 IDH2 IDH3B IDNK IFI16
IFI30 IFI6 IFITM1 IFITM2 IFITM3 IFNGR1 IFNGR2 IFT38 IFT74 IGF1 IGF2 IGF2R IGFBP3 IGFBP4 IGFBP5 IGFBP6 IGFBP7 IGSF6 IKBIP IL13RA1 IL1R1 IL1RN IL2RG IL32 IL33
IL6ST ILF2 ILF3 ILK ILRUN IMP4 IMPDH2 INHBB INO80 INTS3 IPO5 IPO7 IQGAP1 IRF1 IRF2BP2 IRF3 IRF8 IRS2 IST1 ITGA1 ITGA6 ITGA7 ITGB1 ITGB1BP1 ITGB5
ITGBL1 ITIH5 ITM2A ITM2B ITPRIPL2 ITSN1 IVNS1ABP JAG1 JAK1 JAZF1 JCAD JUN JUP KANK2 KARS1 KAT6A KAT7 KCNA3 KCNA5 KCNIP2 KCNMB1 KCTD10 KCTD12 KDM1A KDM2A
KDM3A KDM3B KDM4C KDM5A KDR KGD4 KHDC4 KHDRBS1 KHSRP KIAA0232 KIDINS220 KIF1C KIF5B KIFBP KLC1 KLF10 KLF11 KLF3 KLF4 KLF6 KLF9 KLHL2 KLHL20 KLHL8 KMT2A
KMT2C KMT2E KPNA6 KPNB1 KRT19 KRT20 KRT81 KRTAP11-1 KRTCAP2 KXD1 KYAT3 LACC1 LACTB2 LAMB1 LAMB3 LAMC1 LAMP1 LAMTOR2 LAMTOR4 LAMTOR5 LAP3 LAPTM4A LAPTM5 LARP1 LARP1B
LASP1 LCE3E LCN2 LCP2 LDAF1 LDHA LEO1 LEP LETM1 LGALS1 LGALS3 LGALS3BP LGALS4 LGALS8 LGMN LILRB5 LIMA1 LIMD2 LIMS2 LIN28A LIPE LITAF LMAN1 LMBRD2 LMCD1
LMF1 LMO2 LMOD1 LNPEP LOC107987479 LOC112694756 LOX LPGAT1 LPL LRPAP1 LRPPRC LRRC37A3 LRRC58 LRRC59 LSM8 LSP1 LTA4H LTBR LUC7L2 LUC7L3 LUM LY96 LYL1 LYRM1 LYSMD3
LYST LYVE1 LYZ M6PR MAB21L2 MACF1 MACROH2A1 MAD2L1 MAF MAFF MAGED2 MAGT1 MAML2 MAN2A2 MAOB MAP1B MAP1S MAP2K1 MAP2K2 MAP3K20 MAP4 MAP4K4 MAP7D1 MAPK6 MAPK7
MAPKAPK2 MAPKAPK5 MAPRE1 MARCHF6 MARCKS MARCO MARS1 MAST3 MAT2A MAVS MAX MAZ MBNL1 MBNL2 MBTPS1 MCAM MCEE MCL1 MCTP1 MDH2 MDM2 MDM4 MDP1 MEA1 MED13
MED13L MED16 MED20 MED7 MEF2A MESP1 MEST METTL5 METTL6 MFAP4 MFAP5 MFN2 MGA MGLL MGP MGST1 MGST3 MIB1 MICAL3 MICOS10-NBL1 MICU2 MIPOL1 MISP MITD1 MITF
MIX23 MKNK1 MKRN1 MLEC MMD MMP14 MMP2 MNAT1 MNDA MOB1A MOGAT1 MORC3 MORF4L1 MORF4L2 MORN2 MPC2 MPEG1 MPHOSPH6 MPHOSPH8 MPRIP MPV17 MPZL1 MRAS MRFAP1 MRFAP1L1
MRPL10 MRPL17 MRPL20 MRPL24 MRPL3 MRPL36 MRPL45 MRPL50 MRPL51 MRPL9 MRPS15 MRPS16 MRPS18B MRPS21 MRPS31 MRPS6 MRPS9 MS4A1 MSL1 MSN MSR1 MSRB2 MT1A MT1F MT2A
MTARC1 MTCH1 MTCH2 MTDH MTERF2 MTFR1L MTHFD1 MTMR12 MTPN MTRES1 MTREX MTURN MTX2 MUC1 MUC12 MUC13 MUC4 MUC6 MVP MX1 MXRA7 MYBPC1 MYBPC2 MYC MYCBP
MYDGF MYH11 MYH4 MYH6 MYH9 MYL1 MYL11 MYL12A MYL12B MYL6 MYL7 MYL9 MYLK MYO1B MYO1D MYO9B MYOC MYOF MYOT MYPOP MZT2A NAA15 NAA50 NABP2 NACA
NADK NAGA NAGK NAMPT NAP1L1 NARS1 NAV1 NBEAL1 NBR1 NCALD NCKAP1 NCKAP1L NCOA1 NCOA3 NCOA4 NCOR1 NCOR2 NCSTN NDEL1 NDRG1 NDRG2 NDUFA1 NDUFA10 NDUFA12 NDUFA3
NDUFA6 NDUFA8 NDUFA9 NDUFAF3 NDUFB10 NDUFB5 NDUFB7 NDUFB8 NDUFB9 NDUFS2 NDUFS5 NDUFV1 NEB NEDD8 NEDD9 NEIL2 NEK7 NEK9 NELFE NENF NEURL1B NFAT5 NFE2L1 NFE2L2 NFIB
NFIX NFKB1 NFKBIA NFU1 NFYB NGRN NHEJ1 NHERF2 NHLRC3 NID1 NKG7 NKTR NLN NLRP2B NMI NMT1 NNMT NNT NOC3L NOLC1 NOM1 NONO NOP14 NOP16 NOP53
NOP56 NOP58 NOTCH2 NOTCH2NLB NOXO1 NPC2 NPEPPS NPIPA2 NPL NPLOC4 NPM1 NPR1 NR1D1 NR1H3 NR2C1 NR2F1 NR3C1 NRBF2 NRBP1 NRIP1 NRN1 NRP1 NSA2 NSD3 NSDHL
NSF NSMCE4A NSUN5 NTAN1 NTN4 NUB1 NUBPL NUCB1 NUCKS1 NUDC NUDT4 NUFIP2 NUMA1 NUMB NUP107 NUP50 NUP54 NUP98 NUPR1 OAZ1 OGA OGDH OGFOD1 OGFRL1 OGN
OGT OLA1 OLFML1 OPTN OR56B4 OR6F1 ORAI1 ORMDL3 OS9 OSBP OSBPL2 OTUD4 OTUD5 OXA1L OXSR1 P4HB PABPC1 PABPC4 PABPN1 PAF1 PAFAH1B2 PAGE1 PAIP2 PALM PALMD
PALS2 PAPOLA PARG PARK7 PARP1 PARP14 PARP3 PARP4 PARP6 PARVA PATL1 PBDC1 PBXIP1 PCBD2 PCBP1 PCBP2 PCCB PCDH18 PCDH9 PCDHB6 PCF11 PCK1 PCM1 PCMT1 PCMTD1
PCMTD2 PCNP PCNX1 PCOLCE2 PCSK1N PCSK7 PCYOX1 PCYT1A PDCD10 PDCD6IP PDE3B PDE4DIP PDGFRA PDGFRB PDHA1 PDHX PDIA3 PDIA4 PDIA6 PDK4 PDLIM1 PDLIM3 PEA15 PEAK1 PEBP1
PECR PER2 PER3 PEX11A PEX19 PFDN4 PFDN5 PFDN6 PFKFB3 PFN1 PGAM2 PGK1 PGM1 PGRMC1 PGRMC2 PHB1 PHB2 PHC3 PHF20L1 PHF3 PHLDB1 PIBF1 PICALM PIGC PIGR
PIGT PIK3IP1 PIK3R1 PILRB PIM3 PINK1 PIP4K2B PITPNB PITPNC1 PJA2 PKD1 PKDCC PKM PKP2 PLA2G4A PLA2G7 PLAAT3 PLAAT5 PLAC9 PLBD2 PLCG1 PLCL2 PLD3 PLGRKT PLIN1
PLIN2 PLK2 PLOD1 PLP2 PLPBP PLPP1 PLPP3 PLPPR2 PLS3 PLSCR1 PLTP PLVAP PLXND1 PNISR PNMA1 PNN PNPLA2 PNPO PNRC1 PNRC2 PODN POLE4 POLG2 POLR1F POLR2A
POLR2B POLR2F POLR2J POLR2K POLR2L POLR3C POLR3H POMP POMZP3 POSTN POTEF POTEI PPA1 PPA2 PPARG PPDPF PPIA PPIB PPIC PPM1G PPP1CA PPP1CB PPP1CC PPP1R10 PPP1R11
PPP1R14A PPP1R15A PPP1R18 PPP1R1A PPP1R1B PPP1R21 PPP1R7 PPP2R1A PPP2R1B PPP2R3C PPP2R5A PPP3R1 PPP4R3A PPP5C PPP6R1 PPP6R3 PQBP1 PRCP PRDX1 PRDX2 PRDX3 PRDX4 PREB PRELID3B PRELP
PRICKLE2 PRICKLE4 PRKAA1 PRKACG PRKAR1A PRKAR2B PRKDC PRMT1 PRMT5 PRMT9 PRPF3 PRPF38A PRPF38B PRPF40A PRPF6 PRPF8 PRR13 PRR30 PRRC2B PRRC2C PRRX1 PRSS23 PRSS8 PSG11 PSIP1
PSMA4 PSMA6 PSMB2 PSMB3 PSMB4 PSMC1 PSMC2 PSMC3 PSMC5 PSMD1 PSMD11 PSMD2 PSMD3 PSMD4 PSMD6 PSMD7 PSMD8 PSME1 PSME2 PSME3 PSME3IP1 PSME4 PSMG4 PTBP1 PTEN
PTGIR PTGIS PTMA PTMS PTP4A1 PTP4A2 PTPN11 PTPN18 PTPN2 PTPRB PTPRC PTPRCAP PTPRF PTPRS PTRHD1 PTTG1IP PUM1 PUM3 PXDC1 PYCR2 PYGB PYGL QARS1 QDPR QKI
QRICH1 R3HDM2 RAB10 RAB11A RAB12 RAB13 RAB14 RAB1A RAB1B RAB2A RAB39B RAB3C RAB43 RAB5A RAB5B RAB5C RAB5IF RAB7A RAB8A RAB8B RABGAP1L RACK1 RAD21 RAD23A RAD23B
RALGAPB RAN RANBP1 RANBP2 RAP1B RAPGEF1 RARRES2 RARS2 RASD1 RASGEF1B RBBP4 RBBP6 RBL2 RBM12 RBM14-RBM4 RBM22 RBM25 RBM26 RBM28 RBM3 RBM34 RBM39 RBM41 RBM48 RBM5
RBM6 RBMS2 RBMX2 RBP4 RBP7 RBPJ RBPMS RC3H2 RCAN1 RCBTB1 RCN1 RDH5 RDX REEP3 REEP4 REEP5 REG4 REM2 RERGL REST RETREG2 RETSAT RFTN1 RGCC RGPD8
RGS2 RGS5 RHOA RHOB RHOC RHOQ RHOT1 RIDA RIPK1 RLF RMND5A RNASE1 RNASE3 RNASE4 RNASEK RNF103-CHMP3 RNF113A RNF114 RNF130 RNF14 RNF181 RNF19B RNF34 RNF5 RNF6
RNMT RNPEPL1 RNPS1 ROCK2 RP9 RPL10A RPL11 RPL12 RPL13A RPL15 RPL18 RPL18A RPL19 RPL21 RPL22L1 RPL23 RPL23A RPL26 RPL27 RPL27A RPL28 RPL29 RPL30 RPL31 RPL32
RPL34 RPL35 RPL35A RPL36A RPL36AL RPL37 RPL37A RPL38 RPL4 RPL5 RPL6 RPL7 RPL7A RPL7L1 RPL8 RPL9 RPLP0 RPLP2 RPN1 RPN2 RPP21 RPP38 RPS11 RPS12 RPS13
RPS14 RPS15 RPS15A RPS16 RPS17 RPS19 RPS2 RPS20 RPS21 RPS23 RPS24 RPS25 RPS27 RPS27A RPS29 RPS3 RPS3A RPS4X RPS5 RPS6 RPS6KC1 RPS7 RPS9 RPSA RRAGA
RRAS RRAS2 RRBP1 RREB1 RRN3 RSAD1 RSL1D1 RSPH3 RSPO3 RSRC2 RTBDN RTCA RTCB RTL8C RTN3 RTN4 RUFY2 RXRA S100A10 S100A11 S100A13 S100A6 S100A9 S100B SAA2
SAFB SAFB2 SAMHD1 SANBR SAP18 SAP30 SAP30BP SAR1A SARAF SARNP SARS1 SART1 SART3 SASH1 SAT2 SBDS SBNO1 SCAF11 SCAF4 SCAF8 SCARB2 SCCPDH SCD SCFD1 SCLT1
SCNN1A SCRN1 SCRN3 SDC2 SDCBP SDE2 SDF4 SDHA SDHAF2 SDHB SDR39U1 SEC11A SEC11C SEC13 SEC14L1 SEC23A SEC24B SEC24C SEC31A SEC61A1 SEC61G SEC62 SEC63 SECISBP2L SEL1L
SELENBP1 SELENOH SEMA3C SEMA3G SEMA6B SENP2 SENP6 SEPHS2 SEPTIN11 SEPTIN2 SEPTIN8 SEPTIN9 SERBP1 SERF2 SERINC1 SERINC2 SERINC3 SERP1 SERPINB1 SERPINB6 SERPINF1 SERPING1 SERPINH1 SESN1 SETD2
SETD3 SETD5 SETD7 SETX SF1 SF3A1 SF3B1 SF3B2 SF3B3 SFPQ SFRP2 SFRP4 SFSWAP SFT2D2 SGCB SH2B3 SH3BGRL3 SH3GLB1 SH3KBP1 SHC1 SIAE SIK2 SIN3A SKA2 SLAIN2
SLBP SLC12A4 SLC15A3 SLC19A3 SLC1A5 SLC24A3 SLC25A20 SLC25A3 SLC25A5 SLC25A6 SLC26A3 SLC29A1 SLC35A4 SLC35B3 SLC38A2 SLC39A1 SLC39A10 SLC39A8 SLC3A2 SLC40A1 SLC44A1 SLC44A2 SLC50A1 SLC5A3 SLC7A6
SLC7A7 SLC8A1 SLFN5 SLIRP SLIT3 SLK SMAP2 SMARCA2 SMARCB1 SMARCC1 SMARCC2 SMARCD1 SMARCD2 SMARCE1 SMC1A SMIM14 SMIM15 SMIM20 SMIM44 SMIM7 SMPD4 SNCG SNN SNRNP200 SNRNP35
SNRNP70 SNRPA SNW1 SNX1 SNX17 SNX18 SNX19 SNX2 SNX27 SNX3 SNX32 SNX9 SOAT2 SOD1 SOD2 SON SORBS1 SORT1 SP100 SP7 SPAG7 SPAG9 SPARC SPARCL1 SPATA33
SPATA9 SPCS1 SPDYE1 SPDYE3 SPECC1L SPRY1 SPRY2 SPSB3 SPTAN1 SPTBN1 SQOR SQSTM1 SRGN SRI SRP14 SRP19 SRP9 SRPRA SRPRB SRPX SRPX2 SRRD SRRM1 SRRM2 SRRT
SRSF1 SRSF11 SRSF3 SRSF4 SRSF5 SRSF6 SRSF7 SRSF9 SSB SSR1 SSR2 SSR3 SSRP1 SSU72 ST13 ST3GAL4 ST6GALNAC6 STAP2 STARD3NL STARD7 STAT1 STAT2 STAT3 STAT5A STAT5B
STAT6 STAU1 STEAP4 STK24 STK26 STOM STOML2 STRN3 STT3A STX10 STX12 STX4 SUB1 SUCLG1 SUGP2 SULF2 SULT1A4 SUMF2 SUN2 SUPT4H1 SUPT5H SUPT6H SURF4 SV2A SVBP
SVEP1 SVIL SYCP2 SYN3 SYNCRIP SYNE2 SYNE3 SYNGR2 SYNM SYNPO SYNPO2 SYPL1 SZRD1 TAB2 TACC1 TADA3 TAF10 TAF13 TAF7 TAGLN TAGLN2 TALDO1 TAOK1 TAOK3 TARDBP
TARP TARS3 TBC1D9B TBK1 TBL1XR1 TBXAS1 TCEAL4 TCF25 TCIM TCN2 TCP1 TDP2 TDRD3 TERF2 TF TFAM TFE3 TFF3 TGFB1 TGFB1I1 TGFBI TGFBR2 TGFBR3 TGOLN2 THAP12
THBS1 THBS4 THRAP3 THRSP THY1 TIMM10B TIMM13 TIMM9 TIMMDC1 TIMP1 TIMP2 TIMP3 TIMP4 TINAGL1 TJP1 TJP2 TKT TLCD2 TLE5 TLK2 TLN1 TLN2 TM4SF1 TM9SF2 TM9SF3
TMA7 TMBIM1 TMBIM6 TMCO1 TMED10 TMED2 TMED5 TMEM121B TMEM123 TMEM131 TMEM14B TMEM14C TMEM167A TMEM167B TMEM176B TMEM184B TMEM245 TMEM248 TMEM254 TMEM256 TMEM258 TMEM43 TMEM50A TMEM50B TMEM59
TMPO TMSB10 TMSB4X TMT1A TMX1 TMX2 TMX4 TNFAIP3 TNFRSF1A TNFSF10 TNFSF4 TNIP1 TNNI1 TNNT3 TNRC6A TNRC6B TNS1 TNS2 TOB1 TOB2 TOMM20 TOMM5 TOMM6 TOMM7 TOMM70
TOP1 TOR1AIP1 TOX4 TPD52L2 TPGS2 TPI1 TPM2 TPM3 TPM4 TPR TPSAB1 TPSD1 TPT1 TRA2A TRA2B TRAK1 TRAM1 TRAPPC1 TRAPPC3 TRAPPC5 TRARG1 TRIM22 TRIM33 TRIM41 TRIM8
TRIO TRIP10 TRIP12 TRIR TRMO TRMT112 TSC22D1 TSC22D3 TSEN15 TSHZ2 TSPAN1 TSPAN13 TSPAN14 TSPAN3 TSPAN6 TSPAN8 TSPYL1 TSPYL2 TSR2 TSR3 TTC27 TTC3 TUBA1B TUBA1C TUBB2A
TUBB4B TUBB6 TUFM TWF2 TWIST2 TXLNG TXNDC12 TXNDC16 TXNIP TXNL4A U2AF1 U2SURP UBA1 UBA2 UBA3 UBA52 UBA6 UBAP2 UBAP2L UBB UBC UBE2D2 UBE2D3 UBE2E1 UBE2J1
UBE2L5 UBE2Q2 UBE2R2 UBE2V1 UBE2V2 UBE2Z UBE4A UBE4B UBL3 UBL5 UBQLN1 UBR4 UBR5 UBTF UBXN1 UBXN4 UCP2 UFC1 UFM1 UGP2 UGT2B15 UHMK1 UNC45A UPF3B UQCC1
UQCR10 UQCRB UQCRC1 UQCRC2 UQCRFS1 UQCRQ UROS USF1 USF2 USF3 USO1 USP1 USP21 USP22 USP24 USP4 USP5 USP53 USP7 USP9X UTP11 UTP6 UTRN VAMP2 VAMP3
VAMP8 VAT1 VBP1 VCAN VCL VCP VDAC1 VDAC3 VEGFB VGLL3 VIM VKORC1L1 VPS13C VPS13D VPS35 VPS54 VTI1B VWF WAC WARS1 WASF2 WASF3 WASHC2A WASHC3 WASHC4
WASHC5 WBP11 WBP2 WBP4 WDR1 WDR20 WDR45 WDR82 WIPF1 WIPI1 WNK1 WSB1 WSB2 WWP1 XAF1 XBP1 XPOT XRCC5 XRCC6 YBX1 YBX3 YES1 YIF1A YIPF3 YKT6
YLPM1 YME1L1 YPEL2 YPEL3 YPEL5 YTHDC1 YTHDF2 YWHAB YWHAE YWHAG YWHAH YWHAQ YWHAZ YY1 YY1AP1 ZBED11 ZBED5 ZBTB16 ZBTB37 ZBTB38 ZBTB4 ZC3H11A ZC3H13 ZC3H14 ZCCHC2
ZDHHC12 ZDHHC5 ZDHHC7 ZEB2 ZFAND5 ZFP36L1 ZFP36L2 ZFP90 ZFP91 ZFR ZFYVE16 ZIC3 ZKSCAN1 ZMYM2 ZMYM4 ZMYND11 ZNF100 ZNF106 ZNF121 ZNF124 ZNF134 ZNF160 ZNF195 ZNF207 ZNF227
ZNF23 ZNF267 ZNF326 ZNF33A ZNF407 ZNF415 ZNF429 ZNF43 ZNF438 ZNF44 ZNF460 ZNF484 ZNF506 ZNF559 ZNF574 ZNF616 ZNF622 ZNF623 ZNF641 ZNF652 ZNF655 ZNF678 ZNF7 ZNF704 ZNF765
ZNF766 ZNF791 ZNF808 ZNF880 ZNF90 ZNF91 ZNFX1 ZNG1B ZNHIT6 ZPR1 ZRANB2 ZRSR2
